# reversion by mitotic recombination

Organism: Mus musculus
Source: Mouse Genome Informatics, Mammalian Phenotype annotations of single-gene genotypes

cross-over event between sequences containing mutant and wild-type alleles during DNA replication in a heterozygote resulting in cells with two wild-type alleles

Genes whose perturbation gives this phenotype (2):
- Kit (Kit proto-oncogene receptor tyrosine kinase): Kit<W-rio>/Kit<+> PMID:7565742
- Mbp (myelin basic protein): Mbp<shi-mld+>/Mbp<shi-mld+> PMID:1371758

Identifier: MP:0003175
Parent terms: is a phenotypic reversion
